Organism: Rattus norvegicus
Source: Gene Ontology annotations
Aspect: biological process
Evidence codes: ISO sequence orthology; ISS sequence or structural similarity

Genes annotated directly (2):
- Abcc5 (ATP binding cassette subfamily C member 5): involved in, ISO
- Abcc4 (ATP binding cassette subfamily C member 4): involved in, ISS; ISO

GO term: cAMP transport
The directed movement of cyclic AMP (cAMP), into, out of or within a cell.
Identifier: GO:0070730
Synonyms: cyclic AMP transport
Parent terms: is a purine ribonucleotide transport; is a adenine nucleotide transport; is a cyclic nucleotide transport
